Compound: PD182308
Species: Homo sapiens
Database: Probes & Drugs

Targets (4):
- OPRD1 (opioid receptor delta 1): cellular pActivity 4.68
- OPRK1 (opioid receptor kappa 1): cellular pActivity 5.85
- OPRL1 (opioid related nociceptin receptor 1): cellular pActivity 6.87
- OPRM1 (opioid receptor mu 1): cellular pActivity 5.64
